Organism: Homo sapiens
Source: miEAA, miRTarBase mature

microRNAs (2):
- hsa-miR-100-5p
- hsa-miR-615-3p

microRNA set: APBA3
